Set: PRB1
Species: Homo sapiens
Database: Harmonizome dataset Pathway Commons Protein-Protein Interactions
Description: proline-rich protein BstNI subfamily 1. This gene encodes a precursor for proline-rich salivary proteins. This and five other genes that encode salivary proline-rich proteins (PRPs)form a PRP gene cluster in the chromosomal 12p13 region. Precursor salivary PRPs are cleaved multiple times to produce a diversity of secreted peptides. Alleles of this gene exhibit tandem repeat length variation in the coding region as well as polymorphic cleavage sites and polymorphic stop codons. Alternative splicing results in multiple transcript variants encoding distinct isoforms. [provided by RefSeq, Jul 2008] (NCBI Entrez Gene Database, 5542)
Link: http://www.ncbi.nlm.nih.gov/gene/5542
Set type: interacting protein
Association: protein-protein associations from low-throughput or high-throughput protein-protein interaction data
Measurement: association by data aggregation

Genes (1):
- TOP1 (DNA topoisomerase I)
